# Resistance-associated genes

Organism: Homo sapiens
Source: Enrichr library Enrichr Users Contributed Lists 2020
Set type: gene lists contributed by users
Resource: https://maayanlab.cloud/Enrichr

Genes (26):
- ARSJ (arylsulfatase family member J)
- AXL (AXL receptor tyrosine kinase)
- CAV1 (caveolin 1)
- CAV2 (caveolin 2)
- CD109 (CD109 molecule)
- DYNC1LI2 (dynein cytoplasmic 1 light intermediate chain 2)
- FADS3 (fatty acid desaturase 3)
- GLI3 (GLI family zinc finger 3)
- HK1 (hexokinase 1)
- IGFBP6 (insulin like growth factor binding protein 6)
- IGFN1 (immunoglobulin like and fibronectin type III domain containing 1)
- IKBIP (IKBKB interacting protein)
- L3HYPDH (trans-L-3-hydroxyproline dehydratase)
- LOXL2 (lysyl oxidase like 2)
- LPP (LIM domain containing preferred translocation partner in lipoma)
- PDP1 (pyruvate dehydrogenase phosphatase catalytic subunit 1)
- PHLDB2 (pleckstrin homology like domain family B member 2)
- PPFIBP1 (PPFIB scaffold protein 1)
- PROCR (protein C receptor)
- SERPINE1 (serpin family E member 1)
- SLC4A7 (solute carrier family 4 member 7)
- SNTB2 (syntrophin beta 2)
- TFB1M (transcription factor B1, mitochondrial)
- TRIP6 (thyroid hormone receptor interactor 6)
- UGCG (UDP-glucose ceramide glucosyltransferase)
- UPP1 (uridine phosphorylase 1)
